Glyoxal
Homo sapiens, Harmonizome dataset CTD Gene-Chemical Interactions

Link: http://ctdbase.org/detail.go?type=chem&acc=D006037
Set type: chemical
Association: gene-chemical associations by manual literature curation
Measurement: association by literature curation

Genes (7):
- ABCA1 (ATP binding cassette subfamily A member 1)
- AKR1B1 (aldo-keto reductase family 1 member B)
- ALDH2 (aldehyde dehydrogenase 2 family member)
- APOA1 (apolipoprotein A1)
- CAT (catalase)
- CTSS (cathepsin S)
- MAPT (microtubule associated protein tau)
